Gene set: PMC7382940-peerj-08-9530-s001.xlsx-Sheet1-Stromal-down
Species: Homo sapiens
Database: Enrichr library Rummagene signatures
Study: PMC7382940
Set type: gene sets mined from supplementary tables of open-access papers
Resource: https://rummagene.com/

Labelled down (481):
SEMA3D AEBP1 CACNG4 HGF FBLN2 JPH2 GLI1 MMP1 FHL1 ITGBL1 FGF7 COL15A1 CALD1 TWIST1 ECRG4 MCHR1 RELN ARHGAP28 CLSTN2 GJA5 EPHA3 HAS2 CDO1 NPTX2 OLFML2B
SPARCL1 PEG3 ANK2 TBX5 KLHL4 C1QTNF7 SPP1 ANGPT1 ACTA2 LRRC4C POSTN FAM13C COL8A1 COL10A1 PDE1B LAYN MICOS10-NBL1 FLRT2 FMO3 CACNA1C ARSI COL6A1 SSPN F5 SLIT3
CASQ2 CYP26A1 SPON1 ROBO2 REM1 RECK XPNPEP2 MMP13 ADGRA2 CPXM1 ITIH5 JAKMIP2 RHOJ ADAMTS15 DACT1 NEGR1 MAGEL2 RAI2 GLT8D2 NTM ZNF365 FMOD PCSK5 UNC5C ADAMTS12
ALPK2 LAMA4 TNFSF4 FHOD3 HTR2B PRKG1 VIM CALHM5 SYNDIG1 CPXM2 BHLHE22 MMP16 PMP22 LMOD1 CHSY3 KCNN3 SVEP1 HMGA2 LRRC15 FGD5 SERPINE1 NAP1L3 GDF5 EPB41L2 STON1-GTF2A1L
SGCA IGFL4 COL8A2 PIEZO2 RFLNA AOX1 COL3A1 LDLRAD4 TNN GPC6 THBS2 PRR5L VGLL3 CCDC80 MMP2 DKK3 HSPB7 GSTM5 PRELP ECM2 BCAT1 MN1 PTPRD CLXN CNRIP1
HEG1 PCDHGB7 NCAM2 CYP1B1 BEND6 A2M KCTD12 MAMDC2 RANBP3L NKD2 MFAP2 GRP WT1 UNC5B FCGR3B MXRA8 PRICKLE1 TENM4 FGF2 PGR ZNF521 PLPP7 GPR87 ZEB1 DACT3
PDE1A TNFAIP6 HEPH PRRX1 GJD3 RUNX1T1 HRH2 IRAG1 FEZ1 COL14A1 GREM1 KERA LSAMP TGFB3 TIMP2 STON1 PLPP4 WNT7A DOK5 GSTM1 PCDH7 TMEM26 PLPPR4 MYLK LAMA2
STAB2 VCAN NAV3 LY6H PLXNA4 FRMD6 ST6GALNAC5 CEMIP PDZRN4 EGR3 CPEB1 PLAC9 BOC NTRK3 MYOCD PCDHGA12 LRFN5 CAMK1G DAB2 ITGB3 ANGPTL2 INMT THY1 SUGCT FREM1
ROR1 SFRP2 FBLN1 BCHE ADAMTS16 NLRP12 GXYLT2 HTRA1 ALDH1L2 CCN2 PREX2 MUC16 HMCN1 SNAI2 VAT1L FCGR3A PDGFRA CTSK MMP11 PRDM6 GFPT2 ZNF469 FOXF2 LRRN4CL KCNA5
ACTG2 SLC18A2 ASPN HECW1 LOXL1 ADAMTSL1 SEMA3A CCDC8 ADAM12 CCN5 SPSB4 FGF1 C1QTNF1 SERPINF1 ATP10A MME LRRN4 FLNC ZNF366 MRC2 C1R RGS4 ITGA8 PKNOX2 INSYN2B
DIO2 MOXD1 PDPN FNDC1 ARHGAP31 WSCD2 PAMR1 MATN3 FILIP1L COL5A1 IGDCC4 SEMA5A NUDT10 KIRREL1 NUDT11 CSMD2 INHBA PI15 COL11A1 HS3ST2 RBMS3 RASGRF2 STAB1 MEIS3P2 FAT3
TBX4 HTR2A TGFBI NOX4 FIBIN SFRP4 EPYC COL1A1 ANTXR1 TMEM200A CPZ ADAMTS5 TCEAL7 FBN1 APLNR SGCD CRISPLD2 TMEM47 SHANK1 SULF1 HR DLG2 ADAMTS4 MSC SMOC2
OLFML1 NRK TM6SF2 CYS1 SLC1A7 GAS6 CDH2 CDH23 IGF1 SSC5D PLN KIAA1755 LOX GHR DKK2 C1S IGFL3 DDR2 EDNRA ST6GAL2 PTGER2 FBXL7 XIRP1 MSRB3 COL6A3
PPFIA2 FGF14 KCNQ5 ARHGAP20 IQSEC3 PDLIM3 SYNPO2 ELN TMEM119 CILP2 ROR2 PODN CMKLR2 IGSF21 PLA2G5 ISLR TLL1 CORIN XYLT1 NALCN SRPX BICC1 MEOX2 LUM CLEC4G
SEMA7A TP63 CSDC2 NID2 COL1A2 CCL2 PTGIS HSPB2 NETO1 COL13A1 LRP1 PNMA8A LRRC17 NXPH3 COL16A1 EDIL3 CCN4 CD200 MEIS3P1 MGP ABCA8 CD93 CDH13 ACAN THBS1
SULF2 SHISA3 PLAU SV2B CACNA2D1 GATA5 ENOX1 ALDH1A2 TSHZ3 CYTL1 BNC2 PTH1R ABCA9 FN1 SGIP1 PTX3 MEIS3 LTBP2 SCARF2 CCN1 AOC3 ISM1 COX7A1 MDGA1 SERPING1
IGF2 SLC16A2 TSHZ2 PRND UBE2QL1 CBLN4 OMD COL5A2 ALDH1A3 GALNT15 RGS22 SLIT2 KRT14 ISLR2 ADAM33 CCBE1 FAM131B HS3ST3A1 ZNF423 NPR3 FSTL1 CDH11 ITGB8 SCT GALNT17
PODNL1 PALM2AKAP2 EMILIN1 FAM180A COL5A3 CNN1 FAP TIMP3 CD300E TAGLN CHRNA1 PCOLCE RYR2 GPR88 AXL IBSP PDGFRB CTHRC1 MMRN1 TSPAN2 GPR176 NEXN NBL1 TMEM130 WNT2
SCUBE3 MEDAG IGFL2 HTRA3 PPBP BGN MYH11 COMP ITGA9 COL12A1 SPARC MRGPRF RARRES2 FAT4 PDZRN3 PTGIR MFAP5 PCDHGA9 SPOCK1 TCF4 ADAMTS2 PABPC5 GAS1 ZFPM2 LAMP5
FCGBP COL6A2 ITIH3 GPR85 ITGA11 TNFRSF11B
